microRNA set: IFNAR2
Species: Homo sapiens
Database: miEAA, NPInter mature

microRNAs (111):
hsa-miR-106a-3p, hsa-miR-106b-3p, hsa-miR-10a-3p, hsa-miR-10b-3p, hsa-miR-1236-3p, hsa-miR-124-3p, hsa-miR-1255a, hsa-miR-1255b-5p, hsa-miR-1258, hsa-miR-125b-2-3p, hsa-miR-1286, hsa-miR-129-5p, hsa-miR-130a-3p, hsa-miR-1322, hsa-miR-135b-5p, hsa-miR-140-3p, hsa-miR-145-3p, hsa-miR-146a-3p, hsa-miR-146b-5p, hsa-miR-153-3p, hsa-miR-17-3p, hsa-miR-181b-3p, hsa-miR-18a-3p, hsa-miR-18b-3p, hsa-miR-196b-3p,
hsa-miR-199a-5p, hsa-miR-199b-5p, hsa-miR-202-3p, hsa-miR-203a-3p, hsa-miR-20a-3p, hsa-miR-20b-3p, hsa-miR-21-3p, hsa-miR-216a-3p, hsa-miR-218-1-3p, hsa-miR-224-3p, hsa-miR-23a-3p, hsa-miR-23b-3p, hsa-miR-23c, hsa-miR-25-3p, hsa-miR-299-3p, hsa-miR-30a-3p, hsa-miR-30b-3p, hsa-miR-30c-1-3p, hsa-miR-30d-3p, hsa-miR-30e-3p, hsa-miR-3129-5p, hsa-miR-3133, hsa-miR-3136-5p, hsa-miR-3158-3p, hsa-miR-3180-3p,
hsa-miR-3184-5p, hsa-miR-32-3p, hsa-miR-323a-3p, hsa-miR-326, hsa-miR-330-3p, hsa-miR-331-3p, hsa-miR-338-3p, hsa-miR-339-5p, hsa-miR-362-5p, hsa-miR-363-3p, hsa-miR-363-5p, hsa-miR-367-3p, hsa-miR-374a-3p, hsa-miR-376a-3p, hsa-miR-376b-3p, hsa-miR-376c-3p, hsa-miR-378i, hsa-miR-379-3p, hsa-miR-409-5p, hsa-miR-423-3p, hsa-miR-4262, hsa-miR-4299, hsa-miR-4318, hsa-miR-432-3p, hsa-miR-491-3p,
hsa-miR-493-5p, hsa-miR-494-3p, hsa-miR-495-3p, hsa-miR-500a-3p, hsa-miR-501-3p, hsa-miR-502-3p, hsa-miR-506-3p, hsa-miR-509-3-5p, hsa-miR-509-3p, hsa-miR-516a-3p, hsa-miR-516b-3p, hsa-miR-5195-3p, hsa-miR-519a-3p, hsa-miR-519b-3p, hsa-miR-519c-3p, hsa-miR-519d-3p, hsa-miR-520g-3p, hsa-miR-520h, hsa-miR-522-3p, hsa-miR-525-3p, hsa-miR-526b-3p, hsa-miR-532-3p, hsa-miR-539-5p, hsa-miR-542-3p, hsa-miR-545-3p,
hsa-miR-548b-3p, hsa-miR-5688, hsa-miR-619-3p, hsa-miR-623, hsa-miR-651-5p, hsa-miR-665, hsa-miR-7153-5p, hsa-miR-9-5p, hsa-miR-92a-1-5p, hsa-miR-92b-3p, hsa-miR-93-3p
